ventricular cardiac muscle cell action potential
Xenopus tropicalis, Gene Ontology annotations

An action potential that occurs in a ventricular cardiac muscle cell.

Identifier: GO:0086005
Parent terms: is a cardiac muscle cell action potential involved in contraction
Aspect: biological process
Evidence codes: IBA biological aspect of ancestor

Genes annotated directly (3):
- kcne1 (potassium channel, voltage gated subfamily E regulatory beta subunit 1): involved in, IBA
- snta1 (syntrophin, alpha 1): involved in, IBA
- scn3b (sodium channel, voltage gated, type III beta subunit): involved in, IBA
